phosphatidylinositol transfer activity (GO:0008526)
Homo sapiens, miEAA, GO Annotations indirect mature

microRNAs (271):
hsa-miR-6747-3p, hsa-miR-20b-5p, hsa-miR-24-3p, hsa-miR-4739, hsa-miR-6728-3p, hsa-miR-548x-5p, hsa-miR-183-5p, hsa-miR-3667-3p, hsa-miR-6888-3p, hsa-miR-27b-3p, hsa-miR-323b-5p, hsa-miR-30c-1-3p, hsa-miR-6780a-5p, hsa-miR-5693, hsa-miR-4713-5p, hsa-miR-4514, hsa-miR-548az-3p, hsa-miR-410-5p, hsa-miR-507, hsa-miR-6876-5p, hsa-miR-3689b-3p, hsa-miR-5003-3p, hsa-miR-4768-5p, hsa-miR-4297, hsa-miR-593-3p,
hsa-miR-6830-3p, hsa-miR-3191-5p, hsa-miR-940, hsa-miR-5581-5p, hsa-miR-488-3p, hsa-miR-1271-5p, hsa-miR-4747-5p, hsa-miR-126-3p, hsa-miR-106b-5p, hsa-miR-1-5p, hsa-miR-508-5p, hsa-miR-4768-3p, hsa-miR-1233-3p, hsa-miR-552-3p, hsa-miR-26b-5p, hsa-miR-519d-3p, hsa-miR-4287, hsa-miR-4763-3p, hsa-miR-335-5p, hsa-miR-3689a-3p, hsa-miR-3689d, hsa-miR-431-5p, hsa-miR-6845-3p, hsa-miR-6892-3p, hsa-miR-548az-5p,
hsa-miR-629-3p, hsa-miR-4786-5p, hsa-miR-573, hsa-miR-215-5p, hsa-miR-6086, hsa-miR-6893-5p, hsa-miR-548f-3p, hsa-miR-6864-3p, hsa-miR-527, hsa-miR-548ap-3p, hsa-miR-6867-3p, hsa-miR-4507, hsa-miR-1185-2-3p, hsa-miR-6880-5p, hsa-miR-4284, hsa-miR-3665, hsa-miR-765, hsa-miR-215-3p, hsa-miR-935, hsa-miR-5590-5p, hsa-miR-5692b, hsa-miR-501-5p, hsa-miR-1277-5p, hsa-miR-296-3p, hsa-miR-130b-5p,
hsa-miR-142-3p, hsa-miR-557, hsa-miR-4795-5p, hsa-miR-4771, hsa-miR-548f-5p, hsa-miR-520a-5p, hsa-miR-4692, hsa-miR-5001-3p, hsa-miR-548t-3p, hsa-miR-6780a-3p, hsa-miR-92a-3p, hsa-miR-494-5p, hsa-miR-769-5p, hsa-miR-1304-5p, hsa-miR-1827, hsa-miR-6788-5p, hsa-miR-7113-3p, hsa-miR-6515-3p, hsa-miR-4433b-5p, hsa-miR-6511b-5p, hsa-miR-6849-3p, hsa-miR-3120-5p, hsa-miR-6740-3p, hsa-miR-3670, hsa-miR-3202,
hsa-miR-3913-5p, hsa-miR-4723-3p, hsa-miR-6765-5p, hsa-miR-676-5p, hsa-miR-1343-5p, hsa-miR-182-5p, hsa-miR-7111-3p, hsa-miR-339-3p, hsa-miR-7110-3p, hsa-miR-4646-3p, hsa-miR-548o-3p, hsa-miR-548e-3p, hsa-miR-5196-5p, hsa-miR-6793-5p, hsa-miR-6130, hsa-miR-26b-3p, hsa-miR-7108-3p, hsa-miR-519a-3p, hsa-miR-1323, hsa-miR-6742-3p, hsa-miR-6827-5p, hsa-miR-3940-5p, hsa-miR-6809-3p, hsa-miR-7-5p, hsa-miR-519c-3p,
hsa-miR-190a-3p, hsa-miR-6511a-5p, hsa-miR-3145-5p, hsa-miR-6883-5p, hsa-miR-5692c, hsa-miR-548a-3p, hsa-miR-5699-3p, hsa-miR-548aa, hsa-miR-17-5p, hsa-miR-331-3p, hsa-miR-593-5p, hsa-miR-181a-5p, hsa-miR-526b-3p, hsa-miR-1229-3p, hsa-miR-3122, hsa-miR-511-5p, hsa-miR-887-5p, hsa-miR-4659a-5p, hsa-miR-6895-3p, hsa-miR-432-5p, hsa-miR-6741-3p, hsa-miR-6847-3p, hsa-miR-2114-3p, hsa-miR-548au-3p, hsa-miR-4672,
hsa-miR-140-3p, hsa-miR-30c-2-3p, hsa-miR-4432, hsa-miR-6841-3p, hsa-miR-6748-3p, hsa-miR-4659b-5p, hsa-miR-5189-3p, hsa-miR-6818-3p, hsa-miR-6829-3p, hsa-miR-3183, hsa-miR-548g-5p, hsa-miR-548ar-3p, hsa-miR-93-5p, hsa-miR-548d-3p, hsa-miR-4753-3p, hsa-miR-192-5p, hsa-miR-1468-3p, hsa-miR-6851-5p, hsa-miR-129-1-3p, hsa-miR-4533, hsa-miR-8060, hsa-miR-1910-3p, hsa-miR-4707-3p, hsa-miR-7847-3p, hsa-miR-4678,
hsa-miR-6817-3p, hsa-miR-6134, hsa-miR-374b-5p, hsa-miR-6785-5p, hsa-miR-450b-5p, hsa-miR-657, hsa-miR-939-5p, hsa-miR-525-5p, hsa-miR-6771-5p, hsa-miR-3689c, hsa-miR-7977, hsa-miR-1236-3p, hsa-miR-1273h-5p, hsa-miR-4293, hsa-miR-1321, hsa-miR-4421, hsa-miR-374a-5p, hsa-miR-6513-5p, hsa-miR-4469, hsa-miR-3680-3p, hsa-miR-4668-3p, hsa-miR-3616-5p, hsa-miR-5011-5p, hsa-miR-6779-5p, hsa-miR-548g-3p,
hsa-miR-6771-3p, hsa-miR-518a-5p, hsa-miR-3672, hsa-miR-1252-5p, hsa-miR-7106-5p, hsa-miR-548aw, hsa-miR-106a-5p, hsa-miR-6769a-5p, hsa-miR-4756-5p, hsa-miR-4789-5p, hsa-miR-2276-5p, hsa-miR-6833-3p, hsa-miR-1207-5p, hsa-miR-6823-3p, hsa-miR-96-5p, hsa-miR-27a-3p, hsa-miR-660-3p, hsa-miR-4776-3p, hsa-miR-6127, hsa-miR-6881-3p, hsa-miR-377-5p, hsa-miR-92b-3p, hsa-miR-6768-5p, hsa-miR-196a-3p, hsa-miR-20a-5p,
hsa-miR-548aj-5p, hsa-miR-6778-5p, hsa-miR-3179, hsa-miR-32-5p, hsa-miR-6873-3p, hsa-miR-324-3p, hsa-miR-4635, hsa-miR-193b-3p, hsa-miR-615-3p, hsa-miR-497-3p, hsa-miR-4722-5p, hsa-miR-149-3p, hsa-miR-6746-5p, hsa-miR-6129, hsa-miR-30b-3p, hsa-miR-6083, hsa-miR-4476, hsa-miR-505-5p, hsa-miR-6799-5p, hsa-miR-18b-5p, hsa-miR-6811-5p, hsa-miR-6769b-5p, hsa-miR-642a-5p, hsa-miR-519b-3p, hsa-miR-4510,
hsa-miR-4728-5p, hsa-miR-383-3p, hsa-miR-6748-5p, hsa-miR-129-2-3p, hsa-miR-450a-1-3p, hsa-miR-548t-5p, hsa-miR-6791-3p, hsa-miR-6133, hsa-miR-6516-5p, hsa-miR-7150, hsa-miR-548v, hsa-miR-221-3p, hsa-miR-1233-5p, hsa-miR-6769b-3p, hsa-miR-4736, hsa-miR-4685-3p, hsa-miR-7152-5p, hsa-miR-6873-5p, hsa-miR-556-5p, hsa-miR-369-3p, hsa-miR-6808-5p
